# ZNF648 (zinc finger protein 648)

Organism: Homo sapiens
Source: ChEA3 tissue library, circulatory
Content: genes co-expressed with the factor in samples of this tissue

Co-expressed genes (300):
ANHX, TRAV25, OR2T5, OR2T29, TAAR5, KRTAP20-4, OR2T34, TPRX1P1, OR51G1, KRTAP6-3, RP11-513D4.3, GLYCAM1, IFNA14, TRBV25OR9-2, OR3A5P, AC011513.3, RP11-1H8.6, CRYGB, KRTAP10-8, KRTAP19-3, CYCTP, DNM1P49, HMHB1, IFNA10, KRTAP9-8,
OR7D4, REG3G, RP1-281E18.1, RP11-168J5.2, RP11-408E5.4, RP11-51L5.7, RP11-805L22.1, SOCS2P1, TRIM77BP, ZCCHC13, OR10G1P, KRTAP4-4, OR4A11P, OR8B8, IQCF5, OR5BS1, TRAV7, SPPL2C, OR56A1, RP11-1166P10.8, SNX3P1Y, OR51A7, OR52E2, RP11-88L20.1, OR5A1,
OR7G3, AC007908.1, SETD6P1, RP11-3M1.3, OR51S1, HNRNPMP2, PADI6, OR13H1, DEFB118, ZNRF4, OR13A1, GJB1, GLYATL3, VN1R40P, OR2Y1, KRTAP10-2, SLC6A18, OR51A4, FAM47A, MRM3P1, TEKTL1, KIR2DL1, CXorf66, TRAV1-1, OR5D18,
NLRP4, OR2T3, KCNK16, OR1M1, OR4K14, RP1-81D8.5, OR4S2, KIF2B, MSGN1, OR4X1, OR8K5, ATOH1, OR4D10, OR4S1, KRT76, IGHV3OR16-15, FAM181A, TRIM42, FEZF1, OR11G2, OR4B1, TCP11X1, OR51D1, ISX, CST9,
CATSPER4, HTR1A, TM4SF5, RP1-200G19.1, KRT71, RP11-216M21.9, CPXCR1, OR4D6, PRM2, MRGPRG, CRYGC, S100A7P3, OR4K17, RP11-293B20.2, OR5J2, ACTRT2, BPIFB2, KRTAP16-1, OR10H5, OR8B4, OR14A2, NEUROG3, RP11-583F24.4, AC104451.2, OR52A1,
OR10D3, CBY2, DEFB126, IGHV1OR21-1, KLK12, CCT8L2, SLC6A19, KRT33A, FRG2EP, KRT85, GRXCR1, HOXD12, OLIG3, LMX1A, NXF2, FAM236A, CLDN25, MRGPRX1, KIR2DL3, DEFB119, INS, COL6A5, RETNLB, VN1R4, OR5V1,
OR9I1, EIF4E1B, CYP2A7P1, CDX4, FCN2, OR8G1, OR5AU1, KRTAP10-4, LRFN2, LGALS16, RP11-529P9.1, KIR3DL3, AC004899.3, OR6V1, RFX6, WFDC10A, SLC22A12, OR10G8, OR2G3, TBATA, OR10P1, KRTAP10-7, OR52E4, FGF4, LINC02572,
OR1G1, RP5-859I17.3, OR4D9, LRRC52, TGIF2LX, OR13C2, OR3A4P, PGLYRP3, OR56A3, MS4A18, MORC1, ALOX15P2, SPMIP7, KCNK18, TFAMP2, OR4L1, AL022345.11, RNF17, OR6B1, TRAV29DV5, TMEM247, NEUROG1, OR4M1, TGM6, AVPR1B,
RP11-93O17.1, RP11-257I8.1, OR6B2, PRAMEF12, CRHR1, OR1C1, TUBA3GP, RP11-1137G4.4, GPR31, ZNF971P, OR4D5, OR2AJ1, SLC22A7, OR56B3P, OR2A14, LRIT1, MAS1L, PCDH8, ALPI, ADGRA1, PITPNM3, IFNA2, GPR25, CPLX2, HTR3D,
LCE4A, UMOD, PCDHA14, SERPINA4, BPIFA1, OR51F2, RP11-1033H12.3, OR52K2, PDHA2, LCN8, OR10H4, MYF6, PRSS56, CLRN2, GSTA3, GARIN5B, PRG3, SLC22A24, H4C7, SPATA31E3P, OR52E8, GOT1L1, NBPF22P, NPVF, PSKH2,
OR2L5, AC254560.1, OR14K1, DEFB125, ADRA1B, RP11-351O2.2, PRR30, PCARE, USH1C, NKX6-3, KRT39, SPATA31D1, OR2A12, HERC2P3, GPR149, IGLV3-9, TRAV20, NUP210P1, SIGLEC29P, NEU2, TMEM174, UNC93A, SCP2D1, DSG1, OR8U3,
CLEC6A, CRISP1, APCS, CRCT1, DSCR4, TAAR9, OTOL1, SLC6A5, DRD3, CEACAM7, SPATS1, TGM7, LCE1E, LRRC30, OR4K13, AGXT2, LCN9, KRTAP4-11, OR3A1, AC084121.17, SPINK2, KRTAP10-11, PRL, POU2AF2, RBBP8NL
